regulation of T cell differentiation
Rattus norvegicus, Gene Ontology annotations

Any process that modulates the frequency, rate or extent of T cell differentiation.

Identifier: GO:0045580
Synonyms: regulation of T lymphocyte differentiation; regulation of T-cell differentiation; regulation of T-lymphocyte differentiation
Parent terms: is a regulation of lymphocyte differentiation; is a regulation of T cell activation
Regulates: regulates T cell differentiation
Child terms with annotated genes: regulation of T cell differentiation in thymus (25); regulation of extrathymic T cell differentiation (2); regulation of memory T cell differentiation (9); negative regulation of T cell differentiation (57); positive regulation of T cell differentiation (106); regulation of cytotoxic T cell differentiation (3); regulation of gamma-delta T cell differentiation (13); regulation of regulatory T cell differentiation (44); regulation of alpha-beta T cell differentiation (78); regulation of pro-T cell differentiation (1)
Aspect: biological process
Evidence codes: IEA electronic annotation; ISO sequence orthology; ISS sequence or structural similarity

Genes annotated directly (6):
- Abl1 (ABL proto-oncogene 1, non-receptor tyrosine kinase): involved in, IEA; ISO
- Bcl6 (BCL6, transcription repressor): involved in, IEA
- Ccr2 (C-C motif chemokine receptor 2): involved in, ISS; ISO
- Crtam (cytotoxic and regulatory T cell molecule): involved in, IEA; ISO
- Mettl3 (methyltransferase 3, N6-adenosine-methyltransferase complex catalytic subunit): involved in, ISO
- Tbx21 (T-box transcription factor 21): involved in, IEA; ISO

Genes annotated directly: acts upstream of or within, ISO (8):
- Ada (adenosine deaminase)
- Braf (B-Raf proto-oncogene, serine/threonine kinase)
- Card11 (caspase recruitment domain family, member 11)
- Cyp26b1 (cytochrome P450, family 26, subfamily b, polypeptide 1)
- Il15 (interleukin 15)
- Rag1 (recombination activating 1)
- RT1-DOa (RT1 class II, locus DOa)
- Slc46a2 (solute carrier family 46, member 2)

Further genes annotated to more specific terms (159):
4930438A08Rikl, Adam8, Adrm1, Ambra1, Anxa1, Ap3b1, Ap3d1, Ascl2, Bad, Bmp4, Brd2, Brd4, Btn2a2, Carmil2, Cbfb, Ccl19, Cd1d1, Cd27, Cd28, Cd44, Cd46, Cd69, Cd74, Cd83, Cdkn2a,
Clptm1, Ctla4, Cyld, Dicer1, Drosha, Dtx1, Dusp10, Egr3, Ep300, Erbb2, Fanca, Fancd2, Fgl2, Foxj1, Foxn1, Foxo3, Foxp3, Gata3, Gimap5, Gli3, Gpr65, Hlx, Hmgb1, Hspb1, Ifnb1,
Ifnl1, Ihh, Ikzf1, Il12a, Il18, Il1rl2, Il2, Il23a, Il27, Il2ra, Il2rg, Il36b, Il4, Il4i1, Il4r, Il6, Il7, Il7r, Irf1, Jak3, Kat2a, Kat5, Kcnk18, Klhl25, Lag3,
Lao1, Lck, Lef1, Lgals1, Lgals5, Lilrb4, Loxl3, Malt1, Mdk, Mir21, Mir214, Mir301a, Mir30b, Mir326, Nckap1l, Nfkbid, Nfkbiz, Nkap, Nlrp3, Nrarp, Opa1, Pck1, Pf4, Pik3r6, Pnp,
Prdm1, Prdx2, Prkcz, Ptpn2, Ptprc, Rag2, Rara, Rasgrp1, Rc3h1, Rc3h2, Rhoa, Rhoh, Ripk2, Rorc, RT1-Ba, RT1-Da, RT1-Db1, RT1-DMa, RT1-M3-1, Runx1, Runx3, Sart1, Sash3, Sh2b3, Sh3rf1,
Shb, Shh, Slc4a2, Smad7, Socs1, Socs5, Sos1, Sos2, Sox12, Sox13, Sox4, Stat5a, Stat5b, Syk, Tcf7, Tgfb1, Tgfbr2, Tmem131l, Tnfsf18, Tnfsf4, Tnfsf9, Tox, Vnn1, Vsir, Xbp1,
Zap70, Zbtb1, Zbtb16, Zbtb7b, Zc3h12a, Zc3h8, Zeb1, Zfp683, Zmiz1
